Gene list: cadmium hypersensitive WBPhenotype:0001655
Species: Caenorhabditis elegans
Database: WormEnrichr library RNAi Phenotypes WormBase 2018
Set type: genes associated with a phenotype

Genes (85):
- arrd-17 (Arrestin domain-containing protein 17)
- B0024.4 (CUB_2 domain-containing protein)
- bcmo-1 (Beta,beta-carotene 9',10'-oxygenase)
- bcmo-2 (Beta,beta-carotene 9',10'-oxygenase)
- C18D11.3 (Fcf2 domain-containing protein)
- C29F7.2 (CHK kinase-like domain-containing protein)
- cdr-1 (CaDmium Responsive)
- cdr-4 (CaDmium Responsive)
- clec-12 (C-type LECtin)
- clec-13 (C-type LECtin)
- clec-15 (C-type LECtin)
- clec-210 (C-type lectin domain-containing protein)
- comt-5 (O-methyltransferase)
- cyp-13A4 (Putative cytochrome P450 CYP13A4)
- cyp-13A5 (Putative cytochrome P450 CYP13A5)
- cyp-13A6 (Putative cytochrome P450 CYP13A6)
- cyp-33C3 (CYtochrome P450 family)
- cyp-33C4 (CYtochrome P450 family)
- cyp-33C5 (CYtochrome P450 family)
- cyp-33C6 (CYtochrome P450 family)
- cyp-33C7 (CYtochrome P450 family)
- droe-8 (dietary restriction over expressed)
- F42C5.3 (Protein containing ALS2cr12 (ALS2CR12) signature)
- F44E5.4 (Heat shock protein 70)
- F44E5.5 (Heat shock protein 70)
- F49H6.5 (GTP 3',8-cyclase)
- F53H2.1 (Protein containing ALS2cr12 (ALS2CR12) signature;SH2 domain-containing protein)
- F59B1.8 (CHK kinase-like domain-containing protein)
- fbxa-158 (F-box domain-containing protein)
- fbxa-163 (F-box domain-containing protein)
- fbxa-165 (F-box domain-containing protein)
- gst-19 (glutathione transferase)
- gst-38 (glutathione transferase)
- gst-9 (putative glutathione S-transferase 9)
- hmt-1 (Heavy metal tolerance factor 1)
- hsp-16.1 (Heat shock protein Hsp-16.1/Hsp-16.11)
- hsp-16.11 (Heat shock protein Hsp-16.1/Hsp-16.11)
- hsp-16.2 (Heat shock protein hsp-16.2;SHSP domain-containing protein)
- hsp-16.21 (SHSP domain-containing protein)
- hsp-16.41 (Heat shock protein Hsp-16.41)
- hsp-70 (Heat shock protein 70)
- K02E2.7 (Cilia- and flagella-associated protein 251-like)
- K09D9.1 (DUF4130 domain-containing protein)
- kel-8 (BACK domain-containing protein;BTB domain-containing protein;Kelch-like protein 8)
- kgb-1 (GLH-binding kinase 1)
- kgb-2 (Stress-activated protein kinase JNK)
- lipl-4 (Lipase lipl-4)
- mfsd-13.2 (Transmembrane protein 180)
- moc-5 (GTP 3',8-cyclase)
- msp-152 (Major sperm protein 152)
- msp-19 (Major sperm protein 19/31/40/45/50/51/53/59/61/65/81/113/142)
- msp-31 (Major sperm protein 19/31/40/45/50/51/53/59/61/65/81/113/142)
- msp-32 (Major sperm protein 32)
- msp-33 (Major sperm protein 33)
- msp-40 (Major sperm protein 19/31/40/45/50/51/53/59/61/65/81/113/142)
- msp-45 (Major sperm protein 19/31/40/45/50/51/53/59/61/65/81/113/142)
- msp-49 (Major sperm protein 49)
- msp-50 (Major sperm protein 19/31/40/45/50/51/53/59/61/65/81/113/142)
- msp-51 (Major sperm protein 19/31/40/45/50/51/53/59/61/65/81/113/142)
- msp-59 (Major sperm protein 19/31/40/45/50/51/53/59/61/65/81/113/142)
- msp-74 (MSP domain-containing protein)
- mtl-1 (Metallothionein-1)
- mtl-2 (Metallothionein-2)
- mul-1 (ShKT domain-containing protein)
- oac-14 (Nose resistant-to-fluoxetine protein N-terminal domain-containing protein)
- pals-12 (Protein containing ALS2cr12 (ALS2CR12) signature)
- pals-33 (Protein containing ALS2cr12 (ALS2CR12) signature)
- pcs-1 (Glutathione gamma-glutamylcysteinyltransferase)
- plpp-1.2 (Phosphatidic acid phosphatase type 2/haloperoxidase domain-containing protein;Phospholipid phosphatase homolog 1.2 homolog)
- pud-3 (Up-regulated in Daf-2 domain-containing protein)
- pud-4 (Up-regulated in Daf-2 domain-containing protein)
- sqst-3 (ZZ-type domain-containing protein)
- T08E11.1 (FTH domain-containing protein)
- T08G5.1 (Titin)
- T12D8.5 (uncharacterized protein)
- T16G1.6 (CHK kinase-like domain-containing protein)
- taf-9 (Transcription initiation factor TFIID subunit 9)
- thn-1 (Pathogenesis-related protein 5-like)
- thn-2 (Pathogenesis-related protein 5-like)
- thn-3 (pseudo)
- ttm-1 (Zinc transporter ttm-1)
- ugt-1 (glucuronosyltransferase)
- ugt-62 (UDP-glucuronosyltransferase)
- vhp-1 (Tyrosine-protein phosphatase vhp-1;protein-tyrosine-phosphatase)
- W01A11.1 (Epoxide hydrolase;Microsomal epoxide hydrolase)
